Organism: Homo sapiens
Source: Harmonizome dataset Pathway Commons Protein-Protein Interactions
Set type: interacting protein
Association: protein-protein associations from low-throughput or high-throughput protein-protein interaction data
Measurement: association by data aggregation

Genes (75):
- AASS (aminoadipate-semialdehyde synthase)
- ADSL (adenylosuccinate lyase)
- AGO1 (argonaute RISC component 1)
- AGO2 (argonaute RISC catalytic component 2)
- AKAP7 (A-kinase anchoring protein 7)
- BAG4 (BAG cochaperone 4)
- CD93 (CD93 molecule)
- CREBBP (CREB binding lysine acetyltransferase)
- DCP1B (decapping mRNA 1B)
- DCP2 (decapping mRNA 2)
- DDX17 (DEAD-box helicase 17)
- DDX6 (DEAD-box helicase 6)
- DNAJB1 (DnaJ heat shock protein family (Hsp40) member B1)
- DNAJB12 (DnaJ heat shock protein family (Hsp40) member B12)
- DNAJB6 (DnaJ heat shock protein family (Hsp40) member B6)
- DNAJC7 (DnaJ heat shock protein family (Hsp40) member C7)
- DNAJC9 (DnaJ heat shock protein family (Hsp40) member C9)
- E2F7 (E2F transcription factor 7)
- EDC3 (enhancer of mRNA decapping 3)
- EDC4 (enhancer of mRNA decapping 4)
- EIF2B4 (eukaryotic translation initiation factor 2B subunit delta)
- EIF4A3 (eukaryotic translation initiation factor 4A3)
- EIF4E2 (eukaryotic translation initiation factor 4E family member 2)
- ELAVL1 (ELAV like RNA binding protein 1)
- EP300 (EP300 lysine acetyltransferase)
- EXOSC2 (exosome component 2)
- GSPT1 (G1 to S phase transition 1)
- HAX1 (HCLS1 associated protein X-1)
- HNRNPA1 (heterogeneous nuclear ribonucleoprotein A1)
- HSPA1B (heat shock protein family A (Hsp70) member 1B)
- HSPA1L (heat shock protein family A (Hsp70) member 1 like)
- HSPA2 (heat shock protein family A (Hsp70) member 2)
- KANK2 (KN motif and ankyrin repeat domains 2)
- LSM1 (LSM1 homolog, mRNA degradation associated)
- LSM2 (LSM2 homolog, U6 small nuclear RNA and mRNA degradation associated)
- LSM3 (LSM3 homolog, U6 small nuclear RNA and mRNA degradation associated)
- LSM4 (LSM4 homolog, U6 small nuclear RNA and mRNA degradation associated)
- LSM5 (LSM5 homolog, U6 small nuclear RNA and mRNA degradation associated)
- LSM6 (LSM6 homolog, U6 small nuclear RNA and mRNA degradation associated)
- LSM7 (LSM7 homolog, U6 small nuclear RNA and mRNA degradation associated)
- MAPK3 (mitogen-activated protein kinase 3)
- MAPK8 (mitogen-activated protein kinase 8)
- MEPCE (methylphosphate capping enzyme)
- MEX3D (mex-3 RNA binding family member D)
- MLF2 (myeloid leukemia factor 2)
- NAA38 (N-alpha-acetyltransferase 38, NatC auxiliary subunit)
- PATL1 (PAT1 homolog 1, processing body mRNA decay factor)
- PAXIP1 (PAX interacting protein 1)
- PFKM (phosphofructokinase, muscle)
- PNRC1 (proline rich nuclear receptor coactivator 1)
- PNRC2 (proline rich nuclear receptor coactivator 2)
- PPIH (peptidylprolyl isomerase H)
- PPM1A (protein phosphatase, Mg2+/Mn2+ dependent 1A)
- PRPF3 (pre-mRNA processing factor 3)
- PRPF31 (pre-mRNA processing factor 31)
- PRPF4 (pre-mRNA splicing tri-snRNP complex factor PRPF4)
- SMAD4 (SMAD family member 4)
- SMG1 (SMG1 nonsense mediated mRNA decay associated PI3K related kinase)
- STUB1 (STIP1 homology and U-box containing protein 1)
- TAF1 (TATA-box binding protein associated factor 1)
- TIA1 (TIA1 cytotoxic granule associated RNA binding protein)
- TRIP13 (thyroid hormone receptor interactor 13)
- TTF2 (transcription termination factor 2)
- TUT1 (terminal uridylyl transferase 1, U6 snRNA-specific)
- UBC (ubiquitin C)
- UPF1 (UPF1 RNA helicase and ATPase)
- UPF2 (UPF2 regulator of nonsense mediated mRNA decay)
- UPF3A (UPF3A regulator of nonsense mediated mRNA decay)
- UPF3B (UPF3B regulator of nonsense mediated mRNA decay)
- USP4 (ubiquitin specific peptidase 4)
- XRN1 (5'-3' exoribonuclease 1)
- YWHAG (tyrosine 3-monooxygenase/tryptophan 5-monooxygenase activation protein gamma)
- YWHAZ (tyrosine 3-monooxygenase/tryptophan 5-monooxygenase activation protein zeta)
- ZC3HAV1 (zinc finger CCCH-type containing, antiviral 1)
- ZFP36 (ZFP36 zinc finger CCCH-type)

Set: DCP1A
decapping mRNA 1A. Decapping is a key step in general and regulated mRNA decay. The protein encoded by this gene is a decapping enzyme. This protein and another decapping enzyme form a decapping complex, which interacts with the nonsense-mediated decay factor hUpf1 and may be recruited to mRNAs containing premature termination codons. This protein also participates in the TGF-beta signaling pathway. Alternative splicing of this gene results in multiple transcript variants. [provided by RefSeq, Feb 2014] (NCBI Entrez Gene Database, 55802)
Link: http://www.ncbi.nlm.nih.gov/gene/55802
